# PMC4580625-pone.0138726.s006.xlsx-Immune Molecular modules-FOXP3 Mod FOXP3

Organism: Homo sapiens
Source: Enrichr library Rummagene transcription factors
Set type: gene sets mined from supplementary tables of open-access papers
Resource: https://rummagene.com/

Genes (85):
- ADAMTSL5 (ADAMTS like 5)
- ADTRP (androgen dependent TFPI regulating protein)
- ALS2CL (ALS2 C-terminal like)
- ANK3 (ankyrin 3)
- ANKRD55 (ankyrin repeat domain 55)
- AP3M2 (adaptor related protein complex 3 subunit mu 2)
- AQP3 (aquaporin 3 (Gill blood group))
- AXIN2 (axin 2)
- BAG3 (BAG cochaperone 3)
- CACNA1I (calcium voltage-gated channel subunit alpha1 I)
- CASP6 (caspase 6)
- CCR4 (C-C motif chemokine receptor 4)
- CD28 (CD28 molecule)
- CD40LG (CD40 ligand)
- CD5 (CD5 molecule)
- CD6 (CD6 molecule)
- CDC14A (cell division cycle 14A)
- CEP170B (centrosomal protein 170B)
- CFAP36 (cilia and flagella associated protein 36)
- CTLA4 (cytotoxic T-lymphocyte associated protein 4)
- DGKA (diacylglycerol kinase alpha)
- DPP4 (dipeptidyl peptidase 4)
- EPHX2 (epoxide hydrolase 2)
- FBLN7 (fibulin 7)
- FBXL16 (F-box and leucine rich repeat protein 16)
- FBXL8 (F-box and leucine rich repeat protein 8)
- FHIT (fragile histidine triad diadenosine triphosphatase)
- FHL1 (four and a half LIM domains 1)
- FOXP3 (forkhead box P3)
- GCNT4 (glucosaminyl (N-acetyl) transferase 4)
- GOLGA7B (golgin A7 family member B)
- GPA33 (glycoprotein A33)
- GRPEL2 (GrpE like 2, mitochondrial)
- HABP4 (hyaluronan binding protein 4)
- HAPLN3 (hyaluronan and proteoglycan link protein 3)
- HKDC1 (hexokinase domain containing 1)
- HLF (HLF transcription factor, PAR bZIP family member)
- HPCAL4 (hippocalcin like 4)
- HSF4 (heat shock transcription factor 4)
- ICOS (inducible T cell costimulator)
- IL11RA (interleukin 11 receptor subunit alpha)
- IL2RA (interleukin 2 receptor subunit alpha)
- IL7R (interleukin 7 receptor)
- INPP4B (inositol polyphosphate-4-phosphatase type II B)
- ISM1 (isthmin 1)
- KANK1 (KN motif and ankyrin repeat domains 1)
- LINS1 (lines homolog 1)
- LRIG1 (leucine rich repeats and immunoglobulin like domains 1)
- MAL (mal, T cell differentiation protein (MAL blood group))
- MCOLN3 (mucolipin TRP cation channel 3)
- MDFIC (MyoD family inhibitor domain containing)
- MFHAS1 (multifunctional ROCO family signaling regulator 1)
- MORC4 (MORC family CW-type zinc finger 4)
- NEFL (neurofilament light chain)
- NOS3 (nitric oxide synthase 3)
- PI16 (peptidase inhibitor 16)
- PLCL1 (phospholipase C like 1 (inactive))
- PLD6 (phospholipase D family member 6)
- PLSCR3 (phospholipid scramblase 3)
- PPP1R3F (protein phosphatase 1 regulatory subunit 3F)
- PTPN13 (protein tyrosine phosphatase non-receptor type 13)
- RCAN3 (regulator of calcineurin 3)
- RNF207 (ring finger protein 207)
- RTKN2 (rhotekin 2)
- SARDH (sarcosine dehydrogenase)
- SEMA3G (semaphorin 3G)
- SLC22A17 (solute carrier family 22 member 17)
- SLC22A23 (solute carrier family 22 member 23)
- ST6GALNAC1 (ST6 N-acetylgalactosaminide alpha-2,6-sialyltransferase 1)
- ST8SIA1 (ST8 alpha-N-acetyl-neuraminide alpha-2,8-sialyltransferase 1)
- SUSD4 (sushi domain containing 4)
- TBC1D4 (TBC1 domain family member 4)
- TCEA3 (transcription elongation factor A3)
- TCF7 (transcription factor 7)
- TESPA1 (thymocyte expressed, positive selection associated 1)
- THEM4 (thioesterase superfamily member 4)
- TJP3 (tight junction protein 3)
- TNFRSF25 (TNF receptor superfamily member 25)
- TRAT1 (T cell receptor associated transmembrane adaptor 1)
- TRIM46 (tripartite motif containing 46)
- TSHZ2 (teashirt zinc finger homeobox 2)
- TSPAN18 (tetraspanin 18)
- TTC39C (tetratricopeptide repeat domain 39C)
- VSIG1 (V-set and immunoglobulin domain containing 1)
- WNT7A (Wnt family member 7A)

Study: PMC4580625
